Phenotype: abnormal Rathke's pouch development
Species: Mus musculus
Database: Mouse Genome Informatics, Mammalian Phenotype annotations of single-gene genotypes
Description: any anomaly in the formation of the pouch of ectoderm which grows out from the upper surface of the embryonic stomodeum and gives rise to the anterior and intermediate lobes of the pituitary gland
Identifier: MP:0013351
Synonyms: abnormal Rathke's pouch formation
Parent terms: is a abnormal pituitary diverticulum morphology

Genes whose perturbation gives this phenotype (11):
- am (amputated): am/am PMID:7441149
- Fgfr2 (fibroblast growth factor receptor 2): Fgfr2<tm1.1Dsn>/Fgfr2<tm1.1Dsn> PMID:10631169
- Hesx1 (homeobox gene expressed in ES cells): Hesx1<tm3Jpmb>/Hesx1<tm3Jpmb> PMID:19093031
- Isl1 (ISL1 transcription factor, LIM/homeodomain): Isl1<tm1Tmj>/Isl1<tm1Tmj> PMID:9806931
- Lhx3 (LIM homeobox protein 3): Lhx3<tm1Lmgd>/Lhx3<tm1Lmgd> PMID:8638120; Lhx3<tm1(cre)Slp>/Lhx3<tm1(cre)Slp> PMID:16859901
- Lhx4 (LIM homeobox protein 4): Lhx4<tm1Ssp>/Lhx4<tm1Ssp> PMID:12183375
- Nkx2-1 (NK2 homeobox 1): Nkx2-1<tm1Shk>/Nkx2-1<tm1Shk> PMID:9806931; Nkx2-1<tm2Rdl>/Nkx2-1<tm2Rdl> PMID:21345181
- Nog (noggin): Nog<tm1Amc>/Nog<tm1Amc> PMID:17359964
- Pitx2 (paired-like homeodomain transcription factor 2): Pitx2<tm2Sac>/Pitx2<tm2Sac> PMID:10498698
- Sox3 (SRY (sex determining region Y)-box 3): Sox3<tm1Rlb>/Sox3<tm1Rlb> PMID:14981518; Sox3<tm1Rlb>/Y PMID:14981518
- Tcof1 (treacle ribosome biogenesis factor 1): Tcof1<tm1Mjd>/Tcof1<+> PMID:10888597
